Organism: Homo sapiens
Source: Enrichr library Rummagene signatures
Set type: gene sets mined from supplementary tables of open-access papers
Resource: https://rummagene.com/

Labelled up (28):
PLAGL2 NKX2-8 TFAP2A NEUROD2 PRDM4 TWIST1 SNAI1 TCF12 ZNF143 TFAP2C NEUROG2 SREBF2 NEUROD1 PPARG TFAP2B HAND2 TCF21 ZBTB7C ZEB1 HIF1A RELA PAX9 TCF3 RXRB NRF1
E2F6 REL PAX1

Gene list: PMC9860170-mmc2.xlsx-4 - PSCAN Up With age-Unnamed 2
Study: PMC9860170
